Disease: Lung cyst
Species: Homo sapiens
Database: DisGeNET, all sources
UMLS: C0546483
Class: Disease or Syndrome

Score below 0.1, mostly text-mined (9):
- FLCN (folliculin)
- DICER1 (dicer 1, ribonuclease III)
- PRKAA1 (protein kinase AMP-activated catalytic subunit alpha 1)
- PRKAA2 (protein kinase AMP-activated catalytic subunit alpha 2)
- PRKAB1 (protein kinase AMP-activated non-catalytic subunit beta 1)
- STK11 (serine/threonine kinase 11)
- TFE3 (transcription factor binding to IGHM enhancer 3)
- TSC2 (TSC complex subunit 2)
- PLF (Pulmonary function)
